GO term: myosin head/neck binding
Species: Canis lupus familiaris
Database: Gene Ontology annotations
Description: Binding to the head/neck region of a myosin heavy chain.
Identifier: GO:0032028
Parent terms: is a myosin heavy chain binding
Child terms with annotated genes: myosin II head/neck binding (1)
Aspect: molecular function
Evidence codes: IEA electronic annotation

Genes annotated directly (1):
- CALML4 (calmodulin like 4): enables, IEA

Further genes annotated to more specific terms (1):
LIMCH1
